Organism: Caenorhabditis elegans
Source: Alliance of Genome Resources disease annotations
Evidence codes: IEA electronic annotation

Associated genes (10):
- cam-1 (Tyrosine-protein kinase receptor cam-1): implicated via orthology, IEA based on ROR1 (Hsa)
- mec-6 (Mechanosensory abnormality protein 6): implicated via orthology, IEA based on PON1 (Hsa)
- poml-2 (Arylesterase): implicated via orthology, IEA based on PON1 (Hsa)
- poml-3 (SMP-30/Gluconolactonase/LRE-like region domain-containing protein): implicated via orthology, IEA based on PON1 (Hsa)
- poml-4 (Arylesterase): implicated via orthology, IEA based on PON1 (Hsa)
- ptpn-22 (Protein-tyrosine-phosphatase): marker via orthology, IEA based on PTPN22 (Hsa) | implicated via orthology, IEA based on PTPN22 (Hsa)
- rps-15 (Small ribosomal subunit protein uS19): implicated via orthology, IEA based on RPS15 (Sce)
- sta-1 (Signal transducer and activator of transcription 1): marker via orthology, IEA based on STAT3 (Hsa)
- tag-151 (Pre-rRNA-processing protein TSR1 homolog): implicated via orthology, IEA based on TSR1 (Sce)
- ZK673.2 (putative adenylate kinase isoenzyme ZK673.2): marker via orthology, IEA based on AK3 (Hsa)

Further genes annotated to more specific terms (1):
gpx-3

Disease: chronic lymphocytic leukemia
A lymphocytic leukemia characterized by over production of B-cells and their accumulation in bone marrow and blood.
Identifier: DOID:1040
Synonyms: B-cell chronic lymphocytic leukaemia; chronic lymphatic leukaemia; chronic lymphatic leukemia; chronic lymphocytic leukaemia; chronic lymphoid leukemia; CLL
Parent terms: is a lymphoma; is a lymphoid leukemia
Child terms with annotated genes: hairy cell leukemia (1)
